Organism: Rattus norvegicus
Source: miEAA, GO Annotations indirect mature

microRNAs (3):
- rno-miR-1-3p
- rno-miR-206-3p
- rno-miR-320-3p

microRNA set: negative regulation of smooth muscle cell apoptotic process (GO:0034392)
